Organism: Schizosaccharomyces pombe
Source: PomBase single-locus phenotype annotations

Genes whose perturbation gives this phenotype (82):
- acp1 (F-actin-capping protein alpha subunit): acp1delta (deletion, cell growth assay) PMID:31927482
- ams2 (GATA-type transcription factor Ams2): ams2delta (deletion, cell growth assay) PMID:25552606
- ark1 (aurora kinase): ark1-T7 (unknown, cell growth assay) PMID:19570910
- atg1 (autophagy serine/threonine protein kinase Atg1): atg1delta (deletion, cell growth assay) PMID:15821139
- avt3 (vacuolar amino acid transmembrane transporter Avt3): avt3delta (deletion, cell growth assay) PMID:25552606
- cdc15 (F-BAR domain protein Cdc15): cdc15-delta2(IDR) (partial_amino_acid_deletion, Not assayed or wild type, cell growth assay) PMID:31509478
- cdk11 (Cdk11-cyclinL compex kinase subunit Cdk11): cdk11delta (deletion, cell growth assay) PMID:15821139
- cdr1 (serine/threonine protein kinase (NIM1 family) Cdr1/Nim1): cdr1delta (deletion, cell growth assay) PMID:15821139
- cds1 (replication checkpoint kinase cds1): cds1delta (deletion, cell growth assay) PMID:15821139
- cek1 (serine/threonine protein kinase Cek1): cek1delta (deletion, cell growth assay) PMID:15821139
- clp1 (Cdc14 family protein phosphatase Clp1): clp1delta (deletion, cell growth assay) PMID:17502918; clp1delta (deletion, cell growth assay) PMID:15265986; clp1delta (deletion, microscopy) PMID:22645648
- csk1 (cyclin-dependent kinase-activating kinase Csk1): csk1delta (deletion, cell growth assay) PMID:15821139
- cyr1 (adenylate cyclase): cyr1delta (deletion, cell growth assay) PMID:25552606
- dal52 (dipeptide transmembrane transporter): dal52delta (deletion, cell growth assay) PMID:25552606
- ecl2 (protein Ecl2): ecl2delta (deletion, cell growth assay) PMID:27168121
- ecm33 (extracellular leucine-rich repeat domain, receptor L domain-like Ecm33): ecm33delta (deletion, cell growth assay) PMID:25552606
- fab1 (1-phosphatidylinositol-3-phosphate 5-kinase Fab1): fab1delta (deletion, cell growth assay) PMID:25552606
- fcp1 (RNA polymerase II CTD phosphatase Fcp1): fcp1+ (wild_type, Overexpression, microscopy) PMID:17502918
- fim1 (fimbrin): fim1delta (deletion, cell growth assay) PMID:27168121
- for3 (formin For3): for3delta (deletion, cell growth assay) PMID:32915139
- gad8 (serine/threonine protein kinase (AGC family) Gad8): gad8delta (deletion, cell growth assay) PMID:15821139
- gbs1 (glucosidase II beta subunit Gbs1): gbs1delta (deletion, cell growth assay) PMID:25552606
- gef1 (RhoGEF for Cdc42 (Gef1)): gef1delta (deletion, cell growth assay) PMID:32915139
- gsk3 (serine/threonine protein kinase Gsk3): gsk3delta (deletion, cell growth assay) PMID:15821139
- hal4 (serine/threonine protein kinase Hal4): hal4delta (deletion, cell growth assay) PMID:15821139
- hos2 (class 1 histone deacetylase Hos2): hos2-Y321H (amino_acid_mutation, Not assayed or wild type, cell growth assay) PMID:22559741; hos2delta (deletion, cell growth assay) PMID:22559741
- hri1 (eIF2 alpha kinase Hri1): hri1delta (deletion, cell growth assay) PMID:15821139
- ire1 (serine/threonine protein kinase Ppk4): ire1delta (deletion, cell growth assay) PMID:15821139
- lkh1 (dual-specificity): lkh1delta (deletion, cell growth assay) PMID:15821139
- lsc1 (Lsk1 associated cyclin): lsc1delta (deletion, cell growth assay) PMID:17502918; lsc1delta (deletion, microscopy) PMID:17502918; lsc1delta (deletion, cell growth assay) PMID:22144909
- lsg1 (Lsk1 complex gamma subunit lsg1): lsg1delta (deletion, cell growth assay) PMID:22144909; lsg1delta (deletion, cell growth assay) PMID:21931816
- lsk1 (P-TEFb-associated cyclin-dependent protein kinase Lsk1): lsk1delta (deletion, cell growth assay) PMID:20605454; lsk1delta (deletion, cell growth assay) PMID:17502918; lsk1delta (deletion, microscopy) PMID:17502918; 5 more
- mde3 (serine/threonine protein kinase Mde3): mde3delta (deletion, cell growth assay) PMID:15821139
- med6 (mediator complex subunit Med6): med6delta (deletion, cell growth assay) PMID:25552606
- mkh1 (MEK kinase (MEKK) Mkh1): mkh1delta (deletion, cell growth assay) PMID:27168121
- mug27 (protein kinase Mug27/Slk1): mug27delta (deletion, cell growth assay) PMID:15821139
- myo1 (myosin I myo1): myo1delta (deletion, cell growth assay) PMID:26345368
- new20 (protein new20): new20delta (deletion, cell growth assay) PMID:25552606
- nup124 (nucleoporin Nup124): nup124delta (deletion, cell growth assay) PMID:25552606
- och1 (Golgi alpha-1,6-mannosyltransferase Och1): och1delta (deletion, cell growth assay) PMID:27168121
- omh6 (alpha-1,2-mannosyltransferase Omh6): omh6delta (deletion, cell growth assay) PMID:27168121
- pck1 (protein kinase C (PKC)-like Pck1): pck1delta (deletion, cell growth assay) PMID:15821139
- pck2 (protein kinase C Pck2): pck2delta (deletion, cell growth assay) PMID:27168121
- pef1 (cyclin-dependent protein kinase Pho85/PhoA-like Pef1): pef1delta (deletion, cell growth assay) PMID:15821139
- pek1 (MAP kinase kinase Pek1): pek1delta (deletion, cell growth assay) PMID:15821139
- pfd5 (prefoldin subunit 5): pfd5delta (deletion, cell growth assay) PMID:11683500
- pik3 (phosphatidylinositol 3-kinase Pik3): pik3delta (deletion, cell growth assay) PMID:25552606
- pka1 (cAMP-dependent protein kinase catalytic subunit Pka1): pka1delta (deletion, cell growth assay) PMID:15821139; pka1delta (deletion, cell growth assay) PMID:37052630; pka1delta (deletion, cell growth assay) PMID:34086083; 1 more
- pmk1 (MAP kinase Pmk1): pmk1delta (deletion, cell growth assay) PMID:15821139
- pom1 (DYRK family cell polarity protein kinase Pom1): pom1delta (deletion, cell growth assay) PMID:15821139
- pop1 (cullin 1 adaptor protein Pop1): pop1delta (deletion, cell growth assay) PMID:25552606
- ppk15 (serine/threonine protein kinase Ppk15): ppk15delta (deletion, cell growth assay) PMID:15821139
- ppk18 (serine/threonine protein kinase Ppk18): ppk18delta (deletion, cell growth assay) PMID:15821139
- ppk25 (serine/threonine protein kinase Ppk25): ppk25delta (deletion, cell growth assay) PMID:15821139
- ppk3 (protein kinase domain and HEAT repeat protein Ppk3): ppk3delta (deletion, cell growth assay) PMID:15821139
- ppk30 (Ark1/Prk1 family protein kinase Ppk30): ppk30delta (deletion, cell growth assay) PMID:15821139
- ppk33 (serine/threonine protein kinase Ppk33): ppk33delta (deletion, cell growth assay) PMID:15821139
- ppk9 (serine/threonine protein kinase Ppk9): ppk9delta (deletion, cell growth assay) PMID:15821139
- ptc1 (serine/threonine protein phosphatase PP2C catalytic subunit Ptc1): ptc1delta (deletion, cell growth assay) PMID:32915139
- pyp1 (protein tyrosine phosphatase Pyp1): pyp1delta (deletion, cell growth assay) PMID:32915139
- rad24 (14-3-3 protein Rad24): rad24delta (deletion, cell growth assay) PMID:16085489
- rga4 (Rho-type GTPase-activating protein Rga4): rga4delta (deletion, cell growth assay) PMID:27168121
- rng2 (IQ motif containing GTPase activating protein): rng2-12D (amino_acid_mutation, Not assayed or wild type, cell growth assay) PMID:33131769
- rpb1 (DNA-directed RNA polymerase II subunit Rpb1): rpb1-S2A(r5-r29) (amino_acid_mutation, Not assayed or wild type, cell growth assay) PMID:22771993; rpb1-CTD-S2A(5-16),CTDdelta(17-29) (amino_acid_deletion_and_mutation, Not assayed or wild type, cell growth assay) PMID:17502918; rpb1-CTD-S7A(r5-r29) (amino_acid_mutation, Not assayed or wild type, cell growth assay) PMID:22771993; 2 more
- rps2601 (40S ribosomal protein eS26): rps2601delta (deletion, cell growth assay) PMID:27168121
- rps401 (40S ribosomal protein eS4): rps401delta (deletion, cell growth assay) PMID:25552606
- scd1 (RhoGEF Scd1): scd1delta (deletion, cell growth assay) PMID:32915139
- shk2 (PAK-like kinase Shk2): shk2delta (deletion, cell growth assay) PMID:15821139
- spo4 (serine/threonine protein kinase (DDK family) Spo4): spo4delta (deletion, cell growth assay) PMID:15821139
- SPOM_SPAC20G4.09 (uncharacterized protein): SPAC20G4.09delta (deletion, cell growth assay) PMID:25552606
- SPOM_SPCC1672.11C (P-type ATPase P5 type): SPCC1672.11cdelta (deletion, cell growth assay) PMID:25552606
- srk1 (MAPK-activated protein kinase Srk1): srk1delta (deletion, cell growth assay) PMID:15821139
- ssp2 (AMP-activated serine/threonine-protein kinase catalytic subunit Ssp2): ssp2delta (deletion, cell growth assay) PMID:15821139
- sst2 (AMSH-like ubiquitin-specific protease): sst2delta (deletion, cell growth assay) PMID:26412298
- tip41 (TIP41 type 2a phosphatase regulator Tip41): tip41delta (deletion, cell growth assay) PMID:25552606
- ubp4 (ubiquitin hydrolase Ubp4): ubp4delta (deletion, cell growth assay) PMID:26412298
- ubp9 (ubiquitin hydrolase Ubp9): ubp9delta (deletion, cell growth assay) PMID:26412298
- ura2 (dihydroorotase Ura2): ura2delta (deletion, cell growth assay) PMID:25552606
- vps15 (serine/threonine protein kinase Vps15): vps15delta (deletion, cell growth assay) PMID:25552606
- wee1 (protein kinase Wee1): wee1delta (deletion, cell growth assay) PMID:15821139
- wis1 (mitogen-activated protein kinase kinase Wis1): wis1-DD (amino_acid_mutation, Not assayed or wild type, cell growth assay) PMID:32915139; wis1delta (deletion, cell growth assay) PMID:15821139
- wis4 (MAP kinase kinase kinase Wis4): wis4delta (deletion, cell growth assay) PMID:15821139

Phenotype: sensitive to latrunculin A
A phenotype observed in the vegetative growth phase of the life cycle in which cells show increased sensitivity to latrunculin A. Cells stop growing (and may die) at a concentration of latrunculin A that allows wild type cells to grow.
Identifier: FYPO:0000107
Synonyms: hypersensitive to latrunculin A; sensitive to LAT-A; sensitive to LatA; sensitive to latrunculin A during vegetative growth
Parent terms: is a increased sensitivity to chemical during vegetative growth
